Organism: Xenopus laevis
Source: Gene Ontology annotations
Aspect: molecular function
Evidence codes: IEA electronic annotation; ISS sequence or structural similarity

Genes annotated directly (1):
- parp1.L (poly(ADP-ribose) polymerase 1 L homeolog): enables, IEA; ISS

Genes annotated directly: enables, IEA (18):
dtx3l.S parp10.S parp11.L parp11.S parp12.3.L parp12.3.S parp14l.L parp16.L parp2.L parp2.S parp3.L parp4.L parp8.S parp9.L tiparp.L tiparp.S tnks.S tnks2.S

GO term: NAD+ poly-ADP-ribosyltransferase activity
Catalysis of the reaction: NAD+ + (ADP-D-ribosyl)(n)-acceptor = nicotinamide + (ADP-D-ribosyl)(n+1)-acceptor.
Identifier: GO:0003950
Synonyms: NAD ADP-ribosyltransferase activity
Parent terms: is a pentosyltransferase activity
